negative regulation of cellular amide metabolic process (GO:0034249)
Caenorhabditis elegans, WormEnrichr library GO Biological Process 2018

Set type: genes annotated to a Gene Ontology biological process

Genes (23):
fog-2, ntl-3, puf-6, mrpl-13, ZC190.4, puf-9, rpl-13A, let-711, sup-26, ntl-2.2, gld-1, mals-1, ifet-1, ntl-2.1, fbf-1, lin-41, oma-2, fbf-2, ccf-1, oma-1, mex-3, ntl-9, cgh-1
